melanoma
Homo sapiens, Harmonizome dataset GAD Gene-Disease Associations

A malignant neoplasm derived from cells that are capable of forming melanin, which may occur in the skin of any part of the body, in the eye, or, rarely, in the mucous membranes of the genitalia, anus, oral cavity, or other sites. It occurs mostly in adults and may originate de novo or from a pigmented nevus or malignant lentigo. Melanomas frequently metastasize widely, and the regional lymph nodes, liver, lungs, and brain are likely to be involved. The incidence of malignant skin melanomas is rising rapidly in all parts of the world. (Stedman, 25th ed; from Rook et al., Textbook of Dermatology, 4th ed, p2445). A malignant, usually aggressive tumor composed of atypical, neoplastic melanocytes. Most often, melanomas arise in the skin (cutaneous melanomas) and include the following histologic subtypes: superficial spreading melanoma, nodular melanoma, acral lentiginous melanoma, and lentigo maligna melanoma. Cutaneous melanomas may arise from acquired or congenital melanocytic or dysplastic nevi. Melanomas may also arise in other anatomic sites including the gastrointestinal system, eye, urinary tract, and reproductive system. Melanomas frequently metastasize to lymph nodes, liver, lungs, and brain. (Experimental Factor Ontology, EFO_0000756)

Set type: disease
Association: gene-disease associations curated from genetic association studies
Measurement: genetic association by data aggregation from genome-wide association and other genetic association studies

Genes (81):
- NRAS (NRAS proto-oncogene, GTPase)
- MMP2 (matrix metallopeptidase 2)
- CD28 (CD28 molecule)
- IRF4 (interferon regulatory factor 4)
- MSH2 (mutS homolog 2)
- CXCL8 (C-X-C motif chemokine ligand 8)
- CDKN2A (cyclin dependent kinase inhibitor 2A)
- HLA-DRB1 (major histocompatibility complex, class II, DR beta 1)
- CDA (cytidine deaminase)
- IL10 (interleukin 10)
- CTLA4 (cytotoxic T-lymphocyte associated protein 4)
- MGMT (O-6-methylguanine-DNA methyltransferase)
- HLA-C (major histocompatibility complex, class I, C)
- XRCC3 (X-ray repair cross complementing 3)
- SLC45A2 (solute carrier family 45 member 2)
- EGFR (epidermal growth factor receptor)
- IL12A (interleukin 12A)
- ICOS (inducible T cell costimulator)
- APAF1 (apoptotic peptidase activating factor 1)
- EDNRB (endothelin receptor type B)
- MAGEA1 (MAGE family member A1)
- XRCC1 (X-ray repair cross complementing 1)
- MMP3 (matrix metallopeptidase 3)
- CDK4 (cyclin dependent kinase 4)
- FLACC1 (flagellum associated containing coiled-coil domains 1)
- PLA2G6 (phospholipase A2 group VI)
- IL4 (interleukin 4)
- BRAF (B-Raf proto-oncogene, serine/threonine kinase)
- CCR2 (C-C motif chemokine receptor 2)
- PMEL (premelanosome protein)
- OCA2 (OCA2 melanosomal transmembrane protein)
- CDKN1A (cyclin dependent kinase inhibitor 1A)
- KIR2DL3 (killer cell immunoglobulin like receptor, two Ig domains and long cytoplasmic tail 3)
- BRCA2 (BRCA2 DNA repair associated)
- MLH1 (mutL homolog 1)
- ASIP (agouti signaling protein)
- CLPTM1L (CLPTM1 like)
- ERCC1 (ERCC excision repair 1, endonuclease non-catalytic subunit)
- NBN (nibrin)
- CDK10 (cyclin dependent kinase 10)
- IGF1 (insulin like growth factor 1)
- PARP1 (poly(ADP-ribose) polymerase 1)
- POLH (DNA polymerase eta)
- TYRP1 (tyrosinase related protein 1)
- XPC (XPC complex subunit, DNA damage recognition and repair factor)
- PIGU (phosphatidylinositol glycan anchor biosynthesis class U)
- AIRE (autoimmune regulator)
- CYP2E1 (cytochrome P450 family 2 subfamily E member 1)
- DBH (dopamine beta-hydroxylase)
- IFNG (interferon gamma)
- ANXA9 (annexin A9)
- MAGEC1 (MAGE family member C1)
- HLA-DQB1 (major histocompatibility complex, class II, DQ beta 1)
- HLA-DQA1 (major histocompatibility complex, class II, DQ alpha 1)
- MC1R (melanocortin 1 receptor)
- CDKN2B (cyclin dependent kinase inhibitor 2B)
- IL2 (interleukin 2)
- MAGEA4 (MAGE family member A4)
- KIR2DL2 (killer cell immunoglobulin like receptor, two Ig domains and long cytoplasmic tail 2)
- MX2 (MX dynamin like GTPase 2)
- PPARG (peroxisome proliferator activated receptor gamma)
- IL1B (interleukin 1 beta)
- MAGEE1 (MAGE family member E1)
- VDR (vitamin D receptor)
- TGFB1 (transforming growth factor beta 1)
- MTAP (methylthioadenosine phosphorylase)
- MAGEC2 (MAGE family member C2)
- SHROOM3 (shroom family member 3)
- ATM (ATM serine/threonine kinase)
- MTRR (5-methyltetrahydrofolate-homocysteine methyltransferase reductase)
- KIT (KIT proto-oncogene, receptor tyrosine kinase)
- HLA-B (major histocompatibility complex, class I, B)
- POMC (proopiomelanocortin)
- HMOX1 (heme oxygenase 1)
- TP53 (tumor protein p53)
- TYR (tyrosinase)
- SLC24A4 (solute carrier family 24 member 4)
- EGF (epidermal growth factor)
- IL6 (interleukin 6)
- ERCC2 (ERCC excision repair 2, TFIIH core complex helicase subunit)
- HLA-A (major histocompatibility complex, class I, A)
